# AD000090.2

Organism: Homo sapiens
Source: miEAA, NPInter mature

microRNAs (52):
hsa-miR-214-5p, hsa-miR-3167, hsa-miR-330-3p, hsa-miR-346, hsa-miR-28-3p, hsa-miR-370-3p, hsa-miR-20b-3p, hsa-miR-106a-3p, hsa-miR-4306, hsa-miR-30e-3p, hsa-miR-136-3p, hsa-miR-506-3p, hsa-miR-526b-3p, hsa-miR-106b-3p, hsa-miR-3529-5p, hsa-miR-130b-3p, hsa-miR-758-3p, hsa-miR-503-3p, hsa-miR-6884-5p, hsa-miR-665, hsa-miR-485-3p, hsa-miR-3064-3p, hsa-miR-760, hsa-miR-5688, hsa-miR-379-3p,
hsa-miR-3184-3p, hsa-miR-493-5p, hsa-miR-338-3p, hsa-miR-3139, hsa-miR-491-3p, hsa-miR-455-3p, hsa-miR-551b-5p, hsa-miR-6504-3p, hsa-miR-25-3p, hsa-miR-328-3p, hsa-miR-495-3p, hsa-miR-519d-3p, hsa-miR-877-3p, hsa-miR-551a, hsa-miR-613, hsa-miR-149-3p, hsa-miR-133b, hsa-miR-6893-3p, hsa-miR-425-5p, hsa-miR-4644, hsa-miR-6835-3p, hsa-miR-103a-2-5p, hsa-miR-670-5p, hsa-miR-185-3p, hsa-miR-708-3p,
hsa-miR-876-5p, hsa-miR-93-3p
